Organism: Homo sapiens
Source: Enrichr library UK Biobank GWAS v1
Set type: genes mapped to variants associated with a trait
Resource: https://www.ukbiobank.ac.uk/tag/gwas/

Genes (40):
AP3S2, ARAP1, CCND2, CDC123, CDKAL1, CDKN2B, CELF1, COBLL1, CTRB1, DAND5, DUSP9, FTO, GCKR, GRP, H3-5, HHEX, HLA-DQA1, HMGA2, HNF1B, IGF2BP2, INS, IRS1, JAZF1, LTBP3, PAM,
PCDH9, PPARG, SLC18B1, SLC30A8, SLCO4C1, SLCO6A1, SPRY2, TCF7L2, TFAP2B, THADA, TSPAN14, TYRP1, UBE2E2, WFS1, ZMIZ1

Gene list: Medication metformin 20003 1140884600
